hypophysis (part 2 of 3)
Sus scrofa, TISSUES (Jensen lab), experiments channel; confidence from 1 to 5

A small oval endocrine organ that is attached to the infundibulum of the brain, consists of an epithelial anterior lobe joined by an intermediate part to a posterior lobe of nervous origin, and produces various internal secretions directly or indirectly impinging on most basic body functions.

Identifier: BTO:0001073
Parent terms: is a endocrine gland; part of cerebellum
Aspect: BrendaTissueOBO

Genes annotated directly: confidence 0, Array, continued:
DUSP13B, KPNA7, NR5A2, ROM1, GRIA2, DMAC2L, SLC44A4, ATOSB, EIF2AK1, NCLN, RBM47, PTPRU, CYP2J34, PAX5, ACSF2, PRPF4, CIDEB, UTP20, GADL1, ADAM8, TNIP1, KCNJ11, HIRIP3, FBXO22, SCML2,
TCERG1, P4HTM, TSPAN5, HSD11B1, ZFAND2A, STK24, ZNF250, SSR4, EDA, THBD, A0A287AP59_PIG, POLR3F, PABPC1L, ABCA6, FAAH, NEK6, ALG14, ERICH1, EMILIN2, MRPL20, CHMP1A, A0A5G2RGZ8_PIG, TMEM37, FGD2, ECHS1,
CTRB2, COL4A6, CYREN, EIF3I, DDX51, TFE3, STAB1, KAT2A, TMEM176B, AMDHD1, BIN2, KIAA1328, ssc-miR-139-5p, GRID2, AAMDC, RAB3B, MGME1, CAMKK2, BPIFB2, DNAJC17, CLMP, CCDC59, KRT32, CSRNP1, CA2,
PLEKHS1, NMUR1, MIF, CFTR, NAGA, KTI12, PEBP4, WDR25, PPM1G, CXADR, TATDN3, DEUP1, FAM117A, LRRC63, KCNG2, CASR, CDH19, CCDC22, MC3R, LCN15, STRA8, NDUFAF5, CAMTA2, UNC119, TOX,
LYVE1, MTOR, TRIM39, ZNF182, MGAT4C, NAA30, FGFR3, PLCB2, NETO1, MTCP1, RASA2, IQSEC3, GPC6, REPIN1, HEY2, CEP57L1, KIAA0586, LOC100523310, PPP1R10, TMA16, POLD2, RCL1, LOX, STX12, ATP5MK,
EED, ID3, IKBKE, OSR1, NFATC2, A1BG, KIF24, U2AF1L4, TGS1, RBM45, MSANTD2, CDC14A, NUB1, PPP6R2, CDCA7L, TMPRSS6, CLDN4, CHD1, MRPS11, WDR87, SPATA3, FOLR2, MIB2, XYLT1, TRNT1,
FRMD8, CAMK1, CD276, CNTNAP1, PITPNM3, SMYD1, AASDHPPT, GMPR2, ANKRD49, VPS54, PAK1IP1, CUL5, SP110, IFT38, S100A10, LOC102158088, P2RX6, SRXN1, ING1, NAB2, ST6GALNAC5, CIAPIN1, CSNK1G2, TARS1, RAB29,
ZWILCH, TRAFD1, LYSMD1, RLN2, HELB, CXCL11, CDCP1, DPEP2, STARD4, SLC16A14, SLC9B2, ITPR3, MSH2, PDYN, GPR176, PRICKLE3, TSC22D4, NAF1, A0A5G2QE41_PIG, GALNT5, RINT1, LOC100736710, INKA2, DNAJC2, MANSC4,
PHYHIP, PLA2G6, GALK1, INHBA, ALAS1, HMX2, RAC2, NELFA, CD34, LNPEP, ZC3HC1, AEBP1, NPFF, PDC, PPEF1, LOC102165149, SAG, UBE2L6, SOHLH1, TBC1D30, TPT1, CADPS, NCAPD2, DHX58, PGLYRP1,
OAZ2, ADAT1, IFT57, ANAPC5, LCP2, APEX2, STAG3, HDDC2, SGTB, LRRC2, WDR6, C1RL, MIR105-2, EAF2, SLC6A15, BTG3, CDKL2, STK40, PSMC2, PGAP6, SEPHS1, SOAT1, THAP7, THG1L, GPR52,
FBLN1, ABHD5, ACTN1, POFUT2, E4F1, JPT1, AMELX, TRIO, ZKSCAN5, LOC100738739, LARS2, KBTBD11, LOC100152712, DPEP1, ZNF81, BLOC1S5, SUSD3, JMY, SLC24A4, TRMT2A, PAICS, ARHGAP28, PCYOX1L, CDC25B, AP4B1,
IFFO1, PLPPR4, SUOX, RASL11B, STOML2, TAPBPL, IFI30, CNIH3, PTH2, FBXL16, FAXDC2, BOLA1, FOXL1, HEBP2, DCHS1, FCSK, ACAD9, TTC4, DNPEP, PRR35, PSMA2, S100PBP, PDE7A, OLFM3, TYW3,
DDX24, SYT17, TRAPPC12, CHEK1, DCLRE1A, CECR2, CELF1, CHCHD10, COL11A1, PTPN23, UTP15, MSANTD4, TIPIN, SP9, SENP2, SLC1A5, CLDN1, INTS1, CYB5R3, QRICH2, GCC1, CRISPLD1, PCGF1, GPD1L, RTP1,
MGAT3, OR4K2, NT5C, PTGES, LRRC75B, HELQ, RNF217, TTC24, POP4, TLCD1, SMN1, ZUP1, TAF6L, KLHL8, ABHD10, ADD2, KCTD17, HAVCR1, TBX18, JAG1, MIR505, CARM1, RDH5, NSMCE4A, LUC7L,
ZFYVE27, ARID1B, GALNT16, HGF, NTN4, USP11, TMEM198, PLAA, ZEB1, APLN, PTRH2, PPP1R26, ELOVL4, PGAM2, A0A5G2QGQ9_PIG, ZNF175, CPSF2, LTBP2, CHRD, CSNK1G1, ATP4B, NHLH2, ZNF428, LIMD2, SASH3,
ACOT8, RHBDF2, PDE7B, KLF8, CD79B, FLOT2, BRINP1, AVPI1, ARHGAP24, SCRT1, LYRM1, EEIG2, VPS18, DRP2, KIAA2012, GRAP2, NR5A1, ZNF613, SNX16, MFSD2A, SESN2, A0A287ATV8_PIG, MGP, POLR1F, SLC35H1,
PYCR2, PIAS4, RAD51AP1, MPZL3, C9orf72, CENPV, THEMIS2, WDR31, CIART, AS3MT, ACTR6, HAS2, ACYP1, MLLT11, PTCD3, PRND, LOC100156766, THAP9, SLC36A1, DENR, DRC4, PLA2G3, SHISA2, MTFR2, DKK2,
LAMA4, OSBP2, ESYT1, CD69, SYP, SRD5A1, ZNF276, SLC39A14, SAE1, SBSN, LRRN2, TBC1D32, NPRL3, KLF1, ALPL, TREM1, CCL17, ICMT, SPEF2, PIKFYVE, FARP1, FAM161A, TSR3, POLR2J, LOC100522401,
EMILIN3, MLST8, MIR2411, FGF8, RARA, ZBTB1, AMER1, FAM170B, HAO2, ASNS, ZNF146, GKAP1, UBOX5, FOLH1B, MRPS17, FBXO31, EVI5, FAM76B, UPB1, SOX21, BTD, INTS7, SCLT1, DSCAM, GALP,
SUSD4, SH3BGRL2, PTCD2, FJX1, CHST12, FRMPD2, AXIN2, NSD1, IL18BP, TMEM45B, NKX1-2, SYNRG, LDLRAD2, PWP2, HSD17B1, PLCD1, CMKLR1, SDAD1, NR4A2, F1RYH2_PIG, TMEM35A, PDCD7, SLC3A1, ZIC5, LMX1B,
GPRC5C, LINS1, P3H2, MECOM, KCNN4, F1S1S3_PIG, TJAP1, LCN2, CDH12, NMT2, PSMD14, PPL, EMX2, SMC4, ORC5, TMEM160, C1orf131, FBXO40, SLC25A32, ZNF622, VWC2L, CES3, ZDHHC18, NCKIPSD, RPL39,
C5orf34, BACC1, MAP2K5, PIP4K2C

Genes annotated directly: confidence 1, Array (4075):
A0A286ZS34_PIG, A0A287AX26_PIG, A0A287B5Q2_PIG, A0A287B6B5_PIG, A0A5G2QBT0_PIG, A0A5G2QDW9_PIG, A0A5G2QED1_PIG, A0A5G2QG23_PIG, A0A5G2QIM0_PIG, A0A5G2QKX6_PIG, A0A5G2QKY7_PIG, A0A5G2R693_PIG, A0A5G2R9S5_PIG, A0A5G2RBJ3_PIG, A0A5G2RHI4_PIG, AAGAB, AAK1, AAMP, AAR2, AARS1, AASDH, ABAT, ABCA5, ABCA9, ABCB1,
ABCB10, ABCB8, ABCB9, ABCC5, ABCF3, ABHD13, ABHD4, ABHD6, ABI1, ABI2, ABL1, ABR, ABRAXAS2, ACAA2, ACACA, ACAD11, ACADL, ACADSB, ACADVL, ACBD3, ACBD5, ACE, ACER3, ACIN1, ACKR1,
ACKR3, ACO1, ACO2, ACP1, ACP2, ACP5, ACP6, ACSBG1, ACSL3, ACSL4, ACSS1, ACSS2, ACSS3, ACTL6A, ACTR1B, ACTR3B, ACTR8, ACVR1, ACVR1B, ACVR2A, ACVR2B, ACY1, ADAM10, ADAM19, ADAM22,
ADAM9, ADAMTS10, ADAMTS13, ADAMTS4, ADAMTS9, ADAMTSL3, ADAP1, ADAR, ADCK5, ADCY1, ADCY5, ADCY9, ADD1, ADGB, ADGRA2, ADGRA3, ADGRB2, ADGRB3, ADGRE5, ADGRF5, ADGRG6, ADGRL1, ADGRL2, ADGRL4, ADH5,
ADK, ADNP2, ADO, ADORA2A, ADORA3, ADSL, AEBP2, AFDN, AFF2, AFG2A, AFTPH, AGA, AGAP1, AGER, AGK, AGL, AGO1, AGO2, AGO4, AGPAT3, AGPAT5, AGTPBP1, AHCTF1, AHCY, AHCYL1,
AHI1, AHNAK, AHNAK2, AIDA, AIF1, AIFM2, AIG1, AK4, AK5, AKAP17B, AKAP9, AKIRIN1, AKT3, ALDH18A1, ALDH1L2, ALDH2, ALDH3A2, ALDH4A1, ALDH6A1, ALDH9A1, ALG13, ALG3, ALG6, ALG8, ALKBH2,
ALKBH5, ALKBH6, ALMS1, ALOX5, ALOX5AP, ALS2, AMFR, AMIGO1, AMIGO2, AMPH, AMT, AMZ2, ANAPC1, ANAPC13, ANAPC15, ANAPC16, ANAPC2, ANAPC4, ANAPC7, ANGEL1, ANK1, ANK3, ANKFY1, ANKH, ANKLE2,
ANKRD10, ANKRD13A, ANKRD13C, ANKRD16, ANKRD27, ANKRD28, ANKRD34C, ANKRD44, ANKRD46, ANKRD50, ANKRD52, ANKRD6, ANKRD9, ANO10, ANO4, ANO6, ANOS1-2, ANP32A, ANPEP, ANTXR2, ANXA1, ANXA4, ANXA6, ANXA7, AOC1,
AOPEP, AP1B1, AP1S2, AP2A1, AP2B1, AP2M1, AP3M2, AP3S2, AP4E1, AP4S1, AP5Z1, APBB1, APBB2, APCDD1L, APH1A, APH1B, APLF, APMAP, APOA1, APOA4, APOBEC3B, APOO, APPBP2, APPL2, ARAF,
AREL1, ARF5, ARF6, ARFGEF1, ARFGEF3, ARFIP1, ARG2, ARGLU1, ARHGAP12, ARHGAP17, ARHGAP23, ARHGAP29, ARHGAP31, ARHGAP32, ARHGAP39, ARHGAP42, ARHGEF12, ARHGEF17, ARHGEF26, ARHGEF3, ARHGEF6, ARHGEF7, ARID1A, ARID4A, ARID4B,
ARID5B, ARIH2, ARL1, ARL10, ARL15, ARL2, ARL2BP, ARL6IP5, ARL8B, ARMC1, ARMC9, ARMCX2, ARMCX3, ARMH3, ARNT, ARNT2, ARPC1A, ARPC1B, ARPC3, ARPC4, ARPC5, ARPC5L, ARPIN, ARSA, ARSB,
ARSL, ASAH1, ASAP3, ASB1, ASB3, ASB6, ASB7, ASCC1, ASCC2, ASCC3, ASF1A, ASH2L, ASIC1, ASPDH, ASPHD2, ASPNAT, ASXL2, ATAD2B, ATCAY, ATE1, ATF2, ATF3, ATF7, ATG12, ATG13,
ATG2B, ATG3, ATG4C, ATG5, ATG7, ATG9A, ATIC, ATL1, ATL2, ATL3, ATN1, ATOSA, ATP10D, ATP11C, ATP13A3, ATP1B1, ATP23, ATP2A3, ATP2B1, ATP2B3, ATP2B4, ATP2C1, ATP5F1A, ATP5F1E, ATP5MC3,
ATP5MF, ATP5MG, ATP5PB, ATP5PO, ATP6AP2, ATP6V0A2, ATP6V0D1, ATP6V1B2, ATP6V1C1, ATP6V1C2, ATP6V1F, ATP6V1H, ATP7A, ATPAF2, ATRAID, ATRNL1, ATXN1L, ATXN3, ATXN7, AUH, AUP1, AURKA, AUTS2, AVEN, AVP,
AZI2, B3GALNT2, B4GALNT1, B4GALT1, B4GAT1, BAALC, BABAM1, BABAM2, BACE1, BACE2, BACH1, BACH2, BAG3, BAG5, BANP, BASP1, BAZ2A, BBC3, BBLN, BCAN, BCAP31, BCAT1, BCAT2, BCKDK, BCL2L1,
BCL2L11, BCL6, BCL9, BCL9L, BCLAF3, BCR, BDP1, BECN1, BEX3, BFAR, BGN, BICC1, BICD1, BICDL1, BICRAL, BLNK, BLOC1S1, BLOC1S2, BLTP1, BLTP3A, BLZF1, BMI1, BMP2K, BMP4, BMP5,
BMP7, BMS1, BNIP2, BOC, BOD1, BOD1L1, BPNT1, BRCA1, BRD10, BRD3, BRD4, BRD7, BRI3BP, BRICD5, BRIX1, BRK1, BROX, BRPF1, BSCL2, BSDC1, BTAF1, BTBD1, BTBD7, BTBD8, BTBD9,
BTG1, BTRC, BUD13, BYSL, C10orf90, C11orf52, C11orf54, C12H17orf75, C12orf29, C12orf4, C16orf58, C18orf25, C1orf21, C1orf74, C1QA, C1QC, C1QL4, C1QTNF1, C1QTNF2, C1QTNF6, C2, C20orf27, C2CD5, C2orf76, C2orf88,
C3, C4A, C5H22orf23, C5orf24, C5orf30, C6orf62, C6orf89, C7orf25, C8orf82, CA10, CA11, CA5B, CAB39, CAB39L, CABCOCO1, CABIN1, CABLES1, CACNB2, CACNG4, CACNG7, CACNG8, CADM1, CADM3, CADM4, CALCOCO1,
CALCRL, CALD1, CALU, CAMK2D, CAMK2G, CAMK2N1, CAMSAP2, CAND1, CAP2, CAPN15, CAPN3, CAPN7, CAPRIN2, CAPS2, CAPZA1, CAPZA2, CARD19, CARF, CARNMT1, CASC3, CASD1, CASK, CASP8AP2, CASQ1, CATSPER2,
CAVIN3, CAVIN4, CBL, CBR4, CBX4, CBX5, CC2D1B, CC2D2A, CCDC127, CCDC148, CCDC149, CCDC170, CCDC186, CCDC39, CCDC43, CCDC47, CCDC50, CCDC60, CCDC66, CCDC71L, CCDC80, CCDC82, CCDC88C, CCDC90B, CCDC92,
CCDC93, CCDC97, CCHCR1, CCL4, CCL5, CCN2, CCNDBP1, CCNG1, CCNK, CCNL2, CCNT1, CCRL2, CCSAP, CCT2, CCT4, CCT5, CCT6A, CCT7, CCT8, CD109, CD1D, CD2, CD22, CD2AP, CD302,
CD36, CD38, CD3G, CD4, CD48, CD53, CD55, CD58, CD63, CD83, CD84, CD86, CD99L2, CDAN1, CDC26, CDC27, CDC42BPA, CDC42EP4, CDC42SE1, CDC45, CDC5L, CDC7, CDC73, CDH10, CDH11,
CDH13, CDH18, CDH2, CDH20, CDH22, CDH6, CDIP1, CDK10, CDK12, CDK13, CDK14, CDK16, CDK20, CDK2AP1, CDK5RAP2, CDK5RAP3, CDK6, CDK7, CDK8, CDK9, CDKAL1, CDKN2A, CDKN2B, CDS1, CEBPG,
CEBPZ, CELF2, CELSR1, CENATAC, CENPI, CENPK, CENPM, CENPP, CEP104, CEP164, CEP192, CEP20, CEP295, CEP350, CEP41, CEP43, CEP68, CEP85, CEP85L, CEP89, CEP95, CEP97, CERS5, CFAP97, CFL2,
CGRRF1, CH25H, CHCHD2, CHCHD3, CHD1L, CHD2, CHD4, CHD6, CHD7, CHD8, CHDH, CHGA, CHIC1, CHIC2, CHL1, CHMP2A, CHMP3, CHMP4A, CHMP4B, CHMP5, CHODL, CHORDC1, CHPF2, CHPT1, CHRDL1,
CHST11, CHST15, CHST2, CHST3, CHSY1, CHUK, CHURC1, CIAO1, CIAO2B, CIB1, CIB2, CIC, CILK1, CITED1, CITED2, CLCA2, CLCN6, CLDN10, CLDN3, CLDN5, CLEC16A, CLEC18, CLEC2D, CLEC7A, CLIP1,
CLIP2, CLIP3, CLIP4, CLK1, CLK2, CLMN, CLN6, CLNS1A, CLPB, CLPTM1, CLPX, CLSTN1, CLTC, CLUH, CMAS, CMBL, CMIP, CMPK1, CMTM6, CMTR1, CMYA5, CNDP2, CNIH1, CNKSR3, CNMD,
CNNM2, CNNM3, CNOT1, CNOT11, CNOT2, CNOT3, CNOT4, CNOT6L, CNOT7, CNOT8, CNOT9, CNPPD1, CNRIP1, CNTF, CNTFR, CNTLN, CNTN4, COA4, COBLL1, COG2, COG4, COG5, COG6, COG7, COG8,
COL11A2, COL18A1, COL21A1, COL22A1, COL2A1, COL3A1, COL5A1, COL5A2, COL6A2, COMMD1, COMMD4, COMT, COPB2, COPG1, COPS2, COPS3, COPS4, COPS5, COPZ1, COPZ2, COQ10B, COQ2, COQ4, COQ5, COQ6,
COQ9, CORO1C, CORO6, COX15, COX4I1, COX5A, COX5B, COX6B1, COX7A1, COX7A2, COX7C, CP, CPEB3, CPEB4, CPED1, CPLANE1, CPLX1, CPNE1, CPOX, CPPED1, CPT1B, CPVL, CPXM2, CRACD, CRAMP1,
CRAT, CRB2, CRBN, CREB1, CREB3, CREB3L2, CREBBP, CREBZF, CREG1, CREM, CRHR1, CRIM1, CRKL, CRLF3, CRTC2, CRYBB3, CRYZ, CRYZL1, CSDC2, CSF1, CSF2RB, CSF3R, CSGALNACT2, CSNK2A2, CSPG5,
CSPP1, CSRNP3, CSRP2, CSTB, CSTF1, CSTF2T, CSTF3, CTDNEP1, CTDSP2, CTDSPL, CTIF, CTNNA2, CTNS, CTPS2, CTRC, CTSA, CTSB, CTSC, CTSH, CTSO, CTSS, CTSV, CTTNBP2, CTTNBP2NL, CUEDC2,
CUL2, CUL7, CUTA, CUX2, CWC22, CWC25, CWF19L1, CWF19L2, CXCL12, CXCR4, CXXC5, CYB561, CYB5A, CYB5R1, CYBB, CYGB, CYP27A1, CYP2A19, CYP2U1, CYP3A22, CYP46A1, CYP4V2, CYP7B1, CYRIA, CYRIB,
CYTH2, CYTH4, CZIB, DAB1, DAB2, DAB2IP, DACT2, DAG1, DAGLA, DARS1, DBP, DBT, DCAF1, DCAF11, DCAF17, DCAF6, DCAF8, DCAKD, DCLK2, DCN, DCP1A, DCT, DCTD, DCTN1, DCTN2,
DCTN5, DCTPP1, DCUN1D3, DCUN1D4, DCUN1D5, DCX, DDAH1, DDHD1, DDIT3, DDX1, DDX10, DDX18, DDX28, DDX3X, DDX42, DDX50, DDX54, DECR1, DECR2, DEDD, DEF8, DEK, DENND10, DENND11, DENND1A,
DENND1B, DENND2D, DENND4A, DENND4C, DENND6A, DEPDC5, DERL1, DES, DESI1, DESI2, DFFA, DGCR8, DGKA, DGKH, DGKQ, DGUOK, DHCR7, DHDDS, DHRS3, DHX15, DHX16, DHX32, DHX35, DHX37, DIABLO,
DIAPH2, DICER1, DIP2B, DIP2C, DIPK1A, DIPK1B, DIS3L2, DISP1, DISP3, DKC1, DLAT, DLC1, DLD, DLGAP2, DLGAP4, DLL1, DMPK, DMTF1, DMXL1, DMXL2, DNAH9, DNAJA1, DNAJA2, DNAJA4, DNAJB11,
DNAJB12, DNAJB4, DNAJB5, DNAJB9, DNAJC10, DNAJC13, DNAJC14, DNAJC15, DNAJC16, DNAJC21, DNAJC27, DNAJC7, DNAL1, DNASE1L1, DNER, DNTTIP2, DOC2A, DOCK1, DOCK3, DOCK4, DOCK5, DOCK7, DOK5, DONSON, DOP1A,
DPAGT1, DPCD, DPF3, DPH5, DPP10, DPP6, DPP7, DPP8, DPP9, DPY19L3, DPYSL5, DR1, DRAM2, DRAXIN, DRG1, DROSHA, DSPP, DSTYK, DTD1, DUSP10, DUSP11, DUSP12, DUSP16, DUSP18, DUSP3,
DXO, DYNC1I1, DYNC1I2, DYNC1LI1, DYNC2H1, DYNLT1, DZANK1, E2F4, EAPP, EBAG9, EBF1, EBF3, EBP, ECE1, ECH1, ECHDC1, ECI2, ECPAS, EDC3, EDC4, EDEM3, EDF1, EDRF1, EEF1AKMT3, EEF1B2,
EEF1D, EEF2, EEFSEC, EFCAB14, EFCAB7, EFEMP1, EFNA1, EFR3A, EFTUD2, EGFL8, EGLN3, EHBP1, EHD1, EHD4, EHHADH, EHMT2, EID1, EIF1, EIF1B, EIF2AK2, EIF2B1, EIF2B3, EIF2B5, EIF2S1, EIF3A,
EIF3D, EIF3E, EIF3J, EIF3K, EIF4A3, EIF4EBP1, EIF4G1, EIF5B, ELAPOR2, ELF1, ELF2, ELFN2, ELL2, ELMO2, ELN, ELOA, ELOB, ELOVL1, ELP2, ELP3, EMC1, EMC10, EMC2, EMC3, EMCN,
EML4, EMP2, EMP3, EMSY, EN2, ENDOD1, ENHO, ENO4, ENPP1, ENTPD4, ENTPD5, ENTPD6, ENTPD7, ENTREP1, EP300, EP400, EPAS1, EPB41, EPB41L3, EPC1, EPC2, EPDR1, EPG5, EPHA4, EPHA5,
EPHX2, EPS8, ERAL1, ERBB3, ERC1, ERCC6L2, ERCC8, ERFE, ERG, ERGIC1, ERGIC3, ERH, ERI2, ERI3, ERLEC1, ERLIN2, ERMAP, ERMP1, ERO1A, ERO1B, ERP29, ESCO1, ESF1, ESS2, ESYT2,
ETFA, ETFB, ETFDH, ETFRF1, ETNPPL, ETS1, ETS2, ETV6, EVI2A, EVI2B, EXD2, EXOC5, EXOC6B, EXOC7, EXOSC10, EXOSC6, EXOSC8, EXOSC9, EXTL3, EYA1, EYA3, EZH1, EZR, F11R, F1RHI4_PIG,
F1RIK6_PIG, F1RJS7_PIG, F1RNZ2_PIG, F1RW79_PIG, F1RXG7_PIG, F1S0K0_PIG, F1S4M2_PIG, F1S7L1_PIG, F1SCQ0_PIG, F1SDC8_PIG, F8, F8A1, FAABTP, FABP7, FADS6, FAF1, FAM102A, FAM114A2, FAM120A, FAM120B, FAM120C, FAM135A, FAM13A, FAM13C, FAM169A,
FAM171A1, FAM171B, FAM174B, FAM199X, FAM204A, FAM20B, FAM234B, FAM3C, FAM53B, FAM76A, FAM8A1, FANK1, FARSB, FAT3, FAXC, FBH1, FBLN2, FBLN7, FBN1, FBRSL1, FBXL19, FBXL3, FBXL4, FBXO11, FBXO17,
FBXO28, FBXO3, FBXO30, FBXO33, FBXO42, FBXO6, FBXO9, FBXW11, FBXW4, FBXW5, FBXW8, FCER1G, FCF1, FCGR2B, FCHO2, FCHSD2, FCN1, FCN2, FDPS, FEN1, FEZ2, FGD1, FGD3, FGD4, FGD6,
FGF14, FGF2, FGFR1, FGFR1OP2, FGL2, FH, FHIP2A, FHOD3, FICD, FIP1L1, FIS1, FITM2, FKBP10, FKBP14, FKBP15, FKBP5, FLNB, FLT1, FLT3, FMN2, FMOD, FMR1, FNBP1L, FNDC3A, FNDC3B,
FNTB, FOS, FOXJ1, FOXJ3, FOXN4, FOXO1, FOXO4, FOXP3, FOXQ1, FRAS1, FRMD3, FRMD4B, FRMD5, FRMD6, FRRS1, FRY, FSCN1, FSD1L, FUCA1, FUCA2, FUNDC1, FUNDC2, FURIN, FUS, FUT9,
FXR1, FXR2, FYRD1, FYTTD1, FZD3, FZD4, FZD5, FZD6, FZD7, G2E3, G6PC3, GAB2, GABARAPL2, GABRG2, GAK, GALK2, GALM, GALNT1, GALNT11, GALNT18, GALNT2, GALNT7, GALR3, GAMT, GAN,
GANC, GAP43, GAPVD1, GARNL3, GARRE1, GARS1, GART, GAS2L3, GAS7, GATA3, GATAD1, GATC, GATM, GBA2, GBE1, GBF1, GCLC, GCLM, GCN1, GDAP1L1, GDAP2, GDF11, GDF9, GDI2, GEMIN5,
GET1, GFPT1, GFRA1, GFUS, GGA1, GGCX, GGNBP2, GGT7, GHSR, GID8, GIGYF1, GIGYF2, GINM1, GIT1, GIT2, GJB1, GK, GK5, GLB1L, GLCCI1, GLDN, GLIPR1, GLIPR2, GLIS2, GLMN,
GLO1, GLRX5, GLYCTK, GLYR1, GM2A, GMNN, GMPPA, GNA12, GNB2, GNB5, GNG10, GNL2, GNL3L, GNPDA2, GNPTAB, GNPTG, GOLGA1, GOLGA3, GOLGA4, GOLGB1, GOLM1, GOLM2, GOLPH3L, GORASP1, GORASP2,
GOSR2, GOT1, GP1BB, GPAA1, GPAM, GPANK1, GPATCH2, GPATCH2L, GPBP1L1, GPC1, GPD1, GPD2, GPER1, GPHN, GPR107, GPR155, GPR17, GPR180, GPR19, GPRC5B, GPS2, GPT2, GPX4, GRAMD1A, GRAMD1B,
GRAMD1C, GRB2, GRIA4, GRIFIN, GRIK3, GRIN2C, GRIN3A, GRIPAP1, GRK3, GRM7, GRN, GRSF1, GSG1L, GSK3A, GSPT1, GSR, GSTCD, GSTM3, GSTZ1, GTF2A1, GTF2B, GTF2E2, GTF2IRD1, GTF3C3, GTF3C4,
GTF3C5, GTF3C6, GTPBP1, GTPBP4, GUCA2B, GUCD1, GUCY1B1, GYG1, GYPC, GYS1, GZMB, H1-3, H2AC12, H2AC20, H2AC21, H2AZ1, HABP4, HACE1, HADH, HADHA, HADHB, HAPLN2, HAS1, HAUS6, HBS1L,
HCCS, HCFC1R1, HCFC2, HCN3, HDAC1, HDAC11, HDAC2, HDAC4, HDAC5, HDAC6, HDAC7, HDDC3, HDGF, HDGFL3, HEATR5A, HEATR5B, HEBP1, HECTD1, HECTD3, HECTD4, HELZ, HEPACAM2, HERC1, HERC4, HERC6,
HES7, HEXA, HEXD, HEXIM2, HHEX, HIBADH, HIC2, HIF1AN, HIGD1A, HIGD2A, HINT1, HIRA, HK1, HLA-DRA, HLCS, HLF, HLTF, HM13, HMBS, HMG20A, HMGB1, HMGCLL1, HMGXB4, HMOX2, HNF4A,
HNRNPAB, HNRNPC, HNRNPD, HNRNPH3, HNRNPLL, HOMER2, HP, HP1BP3, HPGD, HPS1, HPSE, HR, HRH4, HS2ST1, HS3ST5, HS6ST1, HS6ST2, HSD17B10, HSD17B7, HSDL1, HSDL2, HSF2BP, HSF4, HSPA12A, HSPA13,
HSPB6, HSPBAP1, HSPE1, HSPH1, HUS1, HVCN1, HYCC1, HYCC2, HYI, I3LAX9_PIG, I3LKY7_PIG, I3LLG5_PIG, I3LN83_PIG, IAH1, IAPP, IARS1, IARS2, IBTK, ICA1L, ICE1, ICE2, ID4, IDE, IDH3A, IDH3B,
IDH3G, IFI44, IFIT1, IFIT2, IFT122, IFT172, IFT46, IFT52, IGF1, IGF1R, IGF2R, IGFBP7, IGSF1, IGSF3, IGSF8, IKZF2, IKZF3, IKZF4, IKZF5, IL17B, IL17D, IL17F, IL17RA, IL17RD, IL1RAPL1,
IL33, IL34, ILDR1, ILK, IMMT, IMP4, INF2, ING2, ING3, ING4, INHA, INIP, INO80, INPP4A, INPP4B, INPP5A, INPP5B, INPP5D, INPP5F, INPP5J, INPP5K, INPPL1, INSYN2A, INTS12, INTS14,
INTS2, INTS3, INTS4, INTS6, INTS8, INTS9, INVS, IP6K1, IPO11, IPO13, IPO5, IPO8, IPO9, IQCE, IQGAP1, IQSEC1, IRAK1, IRAK2, IRAK3, IRAK4, IREB2, IRF2, IRF3, IRF9, IRS1,
ISG15, ITGA1, ITGA10, ITGA2B, ITGA3, ITGA6, ITGAV, ITGB1BP1, ITGB2, ITGB5, ITIH5, ITPK1, ITPRIP, ITSN1, ITSN2, IVD, IVNS1ABP, JADE2, JAK2, JARID2, JAZF1, JCHAIN, JMJD8, JPH1, JPH4,
JPT2, JTB, JUP, K7GKB8_PIG, K7GNK3_PIG, KALRN, KANK1, KANK4, KANSL1, KANSL2, KANSL3, KARS1, KAT14, KAT6A, KAT6B, KAT7, KAT8, KATNA1, KATNAL1, KBTBD3, KCMF1, KCNC2, KCND2, KCNE5, KCNIP1,
KCNIP2, KCNIP3, KCNJ10, KCNJ3, KCNJ8, KCNK10, KCNMA1, KCNMB1, KCNN3, KCNQ4, KCNQ5, KCNT2, KCTD1, KCTD12, KCTD2, KCTD20, KCTD3, KCTD5, KCTD7, KDELR1, KDM1A, KDM2A, KDM3A, KDM4A, KDM4C,
KDM5A, KDM5B, KDM5C, KDM6A, KDM7A, KDR, KHDC4, KIAA0930, KIAA1549, KIAA1671, KIAA2013, KIF16B, KIF1A, KIF1C, KIF21A, KIF21B, KIF3C, KIF5A, KIF7, KIRREL1, KIT, KIZ, KLF12, KLF13, KLF3,
KLF4, KLF6, KLF7, KLF9, KLHDC10, KLHDC2, KLHDC3, KLHL13, KLHL18, KLHL2, KLHL20, KLHL22, KLHL3, KLHL32, KLHL4, KLHL42, KLHL5, KLHL9, KMO, KMT2C, KMT5A, KPNA3, KPNB1, KPTN, KRAS,
KREMEN1, KSR1, KTN1, KYAT3, KYNU, L2HGDH, LACC1, LAMA2-2, LAMB2, LAMP1, LAMTOR1, LAMTOR3, LAMTOR4, LANCL1, LANCL2, LAPTM5, LARP4, LARP4B, LARP6, LAS1L, LATS1, LCAT, LCLAT1, LCORL, LCP1,
LDAH, LDB1, LDB3, LDLRAD3, LDLRAP1, LEF1, LEMD3, LEO1, LEPROT, LGALS1, LGALSL, LGI1, LGI4, LHB-2, LHFPL4, LHPP, LHX2, LIAS, LIG3, LIMA1, LIMD1, LIMK2, LIMS1, LIN37, LIN54,
LIN7C, LINGO1, LIPE, LIX1L, LMAN1, LMBR1, LMBRD1, LMF1, LMF2, LMTK1, LOC100152536, LOC100152710, LOC100153205, LOC100153340, LOC100153468, LOC100153598, LOC100154128, LOC100154179, LOC100154182, LOC100154979, LOC100155572, LOC100157018, LOC100157955, LOC100511937, LOC100512181,
LOC100512195, LOC100512210, LOC100513346, LOC100513362, LOC100513741, LOC100513889, LOC100514909, LOC100515348, LOC100515534, LOC100515837, LOC100518170, LOC100521562, LOC100521688, LOC100522569, LOC100522887, LOC100523244, LOC100523624, LOC100524144, LOC100524431, LOC100525350, LOC100621521, LOC100622590, LOC100622780, LOC100623255, LOC100624131,
LOC100624149, LOC100624152, LOC100624329, LOC100624648, LOC100736566, LOC100737265, LOC100738642, LOC102159861, LOC102161654, LOC102162486, LOC102164547, LOC102165849, LOC102166678, LOC102167001, LOC106504189, LOC106506400, LOC110255204, LOC110255326, LOC110255360, LOC110257159, LOC110257935, LOC110258131, LOC110258620, LOC110259080, LOC110259162,
LONP2, LONRF3, LPAR4, LPIN3, LRATD2, LRBA, LRCH1, LRCH2, LRCH3, LRCH4, LRIG1, LRIG2, LRIG3, LRP10, LRP11, LRP6, LRPAP1, LRPPRC, LRR1, LRRC1, LRRC20, LRRC27, LRRC4, LRRC40, LRRC41,
LRRC45, LRRC47, LRRC49, LRRC57, LRRC58, LRRC7, LRRC8A, LRRIQ4, LRRK2, LRRN4, LRRTM3, LRRTM4, LRTM2, LSG1, LSM1, LSM14A, LSM6, LSMEM2, LTA, LTA4H, LTBP1, LTN1, LUC7L3, LUZP1, LXN,
LY75, LYPLA1, LYZL6, LZIC, LZTFL1, LZTR1, LZTS2, M6PR, MAD2L1BP, MADCAM1, MADD, MAGED1, MAGI2, MAGI3, MAK16, MALT1, MAML2, MAML3, MAMLD1, MAN1A1, MAN1A2, MAN2A2, MANBAL, MANEA, MANF,
MAP1A, MAP1LC3B, MAP2, MAP3K1, MAP3K12, MAP3K13, MAP3K2, MAP3K3, MAP3K7, MAP4K3, MAP7D1, MAPDA, MAPK10, MAPK14, MAPK1IP1L, MAPK4, MAPK6, MAPK8, MAPKAPK3, MAPKAPK5, MAPKBP1, MARCHF5, MARCHF6, MARCKS, MARF1,
MARK4, MASP1, MATCAP2, MATN4, MAVS, MAZ, MBD2, MBD5, MBIP, MBNL3, MBOAT7, MBTD1, MBTPS1, MBTPS2, MCAT, MCEE, MCFD2, MCL1, MCM2, MCM3AP, MCM8, MCMBP, MCOLN2, MDC1, MDGA2,
MDM2, MDM4, MDN1, ME2, MEA1, MECP2, MED1, MED12, MED12L, MED14, MED15, MED17, MED23, MED9, MEF2D, MEGF6, MEGF9, MEMO1, MERTK, MESD, MESP2, MET, METAP2, METTL16, METTL25,
METTL3, METTL6, METTL9, MEX3A, MFN2, MFNG, MFSD11, MFSD6, MFSD8, MGAT4A, MGAT5, MGMT, MGRN1, MGST3, MIA3, MICAL2, MICU1, MICU3, MID1, MID1IP1, MIEF1, MIER3, MIF4GD, MIGA1, MINDY1,
MINK1, MIOS, MIR105-1, MIR107, MIR1224, MIR130B, MIR133B, MIR1343, MIR181A-1, MIR181B-2, MIR182, MIR185, MIR195, MIR214, MIR23A, MIR23B, MIR27A, MIR320, MIR326, MIR338, MIR370, MIR383, MIR503, MIR574, MIR7-2,
MIR874, MIR935, MIR95, MITF, MKKS, MKNK1, MKRN1, MLC1, MLH1, MLLT3, MLXIP, MMAB, MMGT1, MMP15, MMP16, MMP2, MMS19, MMUT, MNAT1, MOB1B, MOK, MON2, MORC2, MORC3, MORN4,
MOSPD1, MOSPD2, MOSPD3, MPC2, MPDU1, MPDZ, MPHOSPH9, MPPE1, MPPED2, MRC2, MREG, MROH1, MRPL1, MRPL17, MRPL18, MRPL3, MRPL38, MRPL39, MRPL45, MRPL47, MRPL48, MRPL49, MRPL52, MRPL53, MRPS15,
MRPS18A, MRPS21, MRPS22, MRPS26, MRPS6, MRRF, MRTFB, MSH4, MSI2, MSL1, MSL2, MTA3, MTARC1, MTCH1, MTCL3, MTERF3, MTF1, MTF2, MTFR1, MTFR1L, MTHFD1, MTHFD2L, MTHFR, MTHFSD, MTIF2,
MTMR1, MTMR10, MTMR3, MTMR7, MTMR9, MTO1, MTPAP, MTR, MTREX, MTSS1, MVB12B, MVK, MX2, MXD1, MYADM, MYBL1, MYBL2, MYCBP2, MYD88, MYEF2, MYH1, MYH11, MYL9, MYNN, MYO16,
MYO5A, MYO6, MYO9A, MYOF, MYRIP, MYSM1, N4BP1, NAA10, NAA15, NAA16, NAA25, NAA35, NAA50, NAA60, NAAA, NABP2, NACA, NACC1, NAGK, NAMPT, NAPA, NAPG, NARS1, NASP, NAV3,
NAXE, NBEAL1, NBEAL2, NBL1, NBN, NCALD, NCAM2, NCAPG2, NCBP1, NCBP3, NCEH1, NCF1, NCK1, NCK2, NCKAP1L, NCKAP5, NCKAP5L, NCL, NCMAP, NCOA2, NCOA3, NCOA4, NCOA5, NCOA7, NCOR2,
NCS1, NCSTN, ND6, NDEL1, NDFIP1, NDFIP2, NDP, NDRG2, NDST2, NDST3, NDUFA12, NDUFA9, NDUFAB1, NDUFAF1, NDUFAF2, NDUFB2, NDUFS2, NDUFS7, NDUFV3, NEBL, NECAP2, NECTIN3, NEDD1, NEDD4, NEGR1,
NEK1, NEK4, NEK7, NEK9, NELFE, NEMF, NES, NFKBIA, NFKBIL1, NFKBIZ, NFS1, NFX1, NFXL1, NFYB, NFYC, NGEF, NGLY1, NHEJ1, NHERF1, NHERF2, NHLRC2, NHS, NHSL1, NIBAN1, NID1,
NIF3L1, NIFK, NIM1K, NIN, NIPAL3, NIPAL4, NIPBL, NIPSNAP1, NIPSNAP3A, NIT2, NKAPD1, NKD1, NKRF, NLGN1, NLK, NLN, NLRC5, NLRP12, NMD3, NME1, NME4, NME6, NME7, NMNAT2, NOL12,
NOL3, NOL4L, NOL8, NOM1, NONO, NOP10, NOP53, NOTCH2, NOTCH4, NOVA1, NOVA2, NOX4, NPAS2, NPAS3, NPAT, NPC2, NPEPL1, NPEPPS, NPHP3, NPL, NPPC, NPR1, NPR2, NPTN, NQO1,
NQO2, NR1D2, NR1I2, NR2E1, NR2F1, NR3C1, NR4A1, NR4A3, NRBF2, NRBP1, NRCAM, NRDC, NREP, NRF1, NRG3, NRM, NRP1, NRROS, NRSN1, NRSN2, NSF, NSFL1C, NSL1, NSUN7, NT5C2,
NT5DC1, NT5DC2, NT5E, NTAN1, NTAQ1, NTM, NTN1, NTNG1, NTRK3, NUAK1, NUBP1, NUCB1, NUDCD1, NUDT21, NUDT7, NUMA1, NUP133, NUP153, NUP155, NUP188, NUP205, NUP210, NUP214, NUP50, NUP62,
NUP85, NUP98, NUTF2, NXF1, NXN, NXPE3, NXT2, OAF, OAS1, OAT, OBI1, OBSL1, OCRL, ODR4, OFD1, OGDH, OGFOD1, OGFOD2, OGFRL1, OGG1, OGN, OGT, OLFM1, OLFML3, OLIG1,
OPA1, OPHN1, OPTN, OR13G1, ORC3, ORC4, ORMDL1, ORMDL2, ORMDL3, OSBPL6, OSCAR, OSGIN2, OSMR, OSTF1, OSTM1, OTUD4, OTULINL, OXA1L, OXR1, OXSR1, P2RX5, P2RX7, P2RY1, P2RY14, PA2G4,
PABPC4, PACSIN1, PACSIN2, PAF1, PAFAH1B3, PAFAH2, PALS1, PAN2, PAN3, PANK1, PANK2, PANK4, PAPPA, PAQR3, PARD3B, PARG, PARK7, PARL, PARM1, PARN, PARP1, PARP11, PARP14, PARP16, PARP2,
PARP3, PARP4, PARP8, PATZ1, PAX2, PAXBP1, PBXIP1, PCBD1, PCCA, PCCB, PCDH15, PCDH17, PCDH19, PCDH7, PCF11, PCGF2, PCGF5, PCIF1, PCM1, PCMT1, PCNA, PCNP, PCNX1, PCNX2, PCNX4,
PCOLCE, PCP4L1, PCSK7, PCYT1A, PDAP1, PDCD11, PDCD1LG2, PDCD4, PDCD5, PDCL, PDCL3, PDE10A, PDE1A, PDE1C, PDE3A, PDE4B, PDE5A, PDE6D, PDGFC, PDGFD, PDGFRA, PDGFRL, PDIA4, PDIA6, PDIK1L
